toxin resistance: increased
Candida albicans SC5314, Candida Genome Database phenotype annotations

The level of resistance to toxins, poisonous compounds that are produced by cells or organisms.

Child terms with annotated genes: toxin resistance: increased (histatin 5) (1)

Genes whose perturbation gives this phenotype (6):
- TRK1 (Trk1p): null, heterozygous diploid, classical genetics, human salivary histatin 5 PMID:15485849; null, heterozygous diploid, classical genetics, human salivary histatin 5 and other cationic peptides PMID:16377704
- SSA2 (Hsp70 family chaperone): null, homozygous diploid, classical genetics, human salivary histatin 5 PMID:19006817; null, homozygous diploid, classical genetics, human salivary histatin 5 PMID:42021; null, homozygous diploid, classical genetics, active fragment of human histatin 5 PMID:17999963
- OPT1 (oligopeptide transporter): null, heterozygous diploid, classical genetics, toxic ethionine-containing peptide, phenotype is intermediate between that of wild type and the homozygous null mutant PMID:15474295; null, homozygous diploid, classical genetics, toxic ethionine-containing peptide, completely resistant PMID:15474295
- RVS161 (amphiphysin-like protein): null, homozygous diploid, classical genetics, human salivary histatin 5 PMID:19596778
- RVS167 (amphiphysin): null, homozygous diploid, classical genetics PMID:19596778
- MNN2 (Mnn2p): null, homozygous diploid, classical genetics, lactoferrin PMID:16467465

Further genes annotated to more specific terms (1):
CAALFM_C503480CA
